Organism: Schizosaccharomyces pombe
Source: Gene Ontology annotations
Aspect: biological process
Evidence codes: IMP mutant phenotype

Genes annotated directly (1):
- pim1 (RCC1 family Ran GEF): involved in, IMP PMID:19571115

Further genes annotated to more specific terms (10):
- ase1 (antiparallel microtubule cross-linking factor Ase1)
- cmp7 (ESCRT III complex subunit)
- did2 (ESCRT III complex subunit Did2)
- did4 (ESCRT-III subunit protein DID4)
- lem2
- les1 (nuclear bridge Ish domain protein Les1)
- vps20 (ESCRT-III subunit protein VPS20)
- vps24 (ESCRT-III subunit protein VPS24)
- vps32 (ESCRT-III subunit protein Vps32)
- vps4 (AAA family ATPase Vps4)

GO term: mitotic nuclear membrane organization
A mitotic cell cycle process which results in the assembly, arrangement, or disassembly of the nuclear inner or outer membrane during mitosis.
Identifier: GO:0101024
Synonyms: nuclear membrane organization involved in mitotic nuclear division
Parent terms: is a nuclear membrane organization; is a mitotic cell cycle process; part of mitotic nuclear division
Child terms with annotated genes: mitotic nuclear membrane reassembly (8); mitotic nuclear bridge organization (2)
